molybdenum cofactor sulfurtransferase activity
Xenopus tropicalis, Gene Ontology annotations

Catalysis of the reaction: AH2 + L-cysteine + Mo-molybdopterin = A + H2O + L-alanine + thio-Mo-molybdopterin.

Identifier: GO:0008265
Synonyms: Mo-molybdopterin cofactor sulfurase activity; Mo-molybdopterin cofactor sulphurase activity; molybdopterin cofactor sulfurase activity; molybdopterin synthase sulfurylase activity
Parent terms: is a sulfurtransferase activity
Aspect: molecular function
Evidence codes: IBA biological aspect of ancestor; IEA electronic annotation

Genes annotated directly (1):
- mocos (molybdenum cofactor sulfurase): enables, IEA; IBA
